increased cellular trehalose 6-phosphate level
Schizosaccharomyces pombe, PomBase single-locus phenotype annotations

A cell phenotype observed in the vegetative growth phase of the life cycle in which the amount of trehalose 6-phosphate measured in a cell is higher than normal.

Identifier: FYPO:0002658
Synonyms: increased cellular trehalose 6-phosphate level during vegetative growth; increased cellular trehalose-6P level
Parent terms: is a increased level of substance in cell during vegetative growth
Child terms with annotated genes: increased cellular trehalose 6-phosphate level during heat shock (1)

Genes whose perturbation gives this phenotype (1):
- cwh43 (glycosylceramide biosynthesis protein): cwh43-G753R (amino_acid_mutation, Not assayed or wild type, Other) PMID:30072439

Further genes annotated to more specific terms (1):
- tpp1 (trehalose-6-phosphate phosphatase Tpp1)
